# transferrin receptor activity (GO:0004998)

Organism: Mus musculus
Source: miEAA, GO Annotations indirect mature

microRNAs (1):
- mmu-miR-122-5p
